# utilization of carbon source: absent (L-sorbose)

Organism: Candida albicans SC5314
Source: Candida Genome Database phenotype annotations

Genes whose perturbation gives this phenotype (1):
- SOU1 (Sou1p): null, homozygous diploid, classical genetics PMID:9560244

Parent terms: is a utilization of carbon source: absent
